# abdominal segment 2 anterior compartment

Organism: Drosophila melanogaster
Source: Alliance of Genome Resources curated wild-type expression

Any embryonic segment anterior compartment (FBbt:00111533) that is part of some abdominal segment 2 (FBbt:00000023).

Genes expressed here (1):
- T48 (Transcript 48): (embryonic stage 14, RNA in situ) PMID:1979146

Identifier: FBbt:00007610
Parent terms: is a embryonic segment anterior compartment; part of abdominal segment 2; part of parasegment 7
